Set: sphingolipid metabolic process (GO:0006665)
Species: Caenorhabditis elegans
Database: WormEnrichr library GO Biological Process GeneRIF
Set type: genes linked to the term through PubMed papers that mention both

Genes (10):
hyl-2 cgt-1 cgt-2 sphk-1 apg-1 manf-1 tat-2 cgt-3 tat-1 ced-9
